toll-like receptor 4 signaling pathway
Macaca mulatta, Gene Ontology annotations

The series of molecular signals initiated by a ligand binding to toll-like receptor 4.

Identifier: GO:0034142
Synonyms: TLR4 signaling pathway; toll-like receptor 4 signalling pathway
Parent terms: is a cell surface toll-like receptor signaling pathway
Child terms with annotated genes: TIRAP-dependent toll-like receptor 4 signaling pathway (1); TRAM-dependent toll-like receptor 4 signaling pathway (2)
Aspect: biological process
Evidence codes: IBA biological aspect of ancestor; IEA electronic annotation

Genes annotated directly (2):
- IRAK1 (interleukin 1 receptor associated kinase 1): involved in, IBA
- ECSIT (ECSIT signaling integrator): involved in, IEA; IBA

Genes annotated directly: involved in, IEA (16):
- AP3B1 (adaptor related protein complex 3 subunit beta 1)
- CHUK (component of inhibitor of nuclear factor kappa B kinase complex)
- IRAK2 (interleukin 1 receptor associated kinase 2)
- IRF3 (interferon regulatory factor 3)
- MAP3K7 (mitogen-activated protein kinase kinase kinase 7)
- NFKBIA (NFKB inhibitor alpha)
- NMI (N-myc and STAT interactor)
- OAS1 (2'-5'-oligoadenylate synthetase 1)
- PIK3AP1 (phosphoinositide-3-kinase adaptor protein 1)
- RELA (RELA proto-oncogene, NF-kB subunit)
- SCIMP (SLP adaptor and CSK interacting membrane protein)
- TBK1 (TANK binding kinase 1)
- TICAM1 (TIR domain containing adaptor molecule 1)
- TNIP3 (TNFAIP3 interacting protein 3)
- TRAF3 (TNF receptor associated factor 3)
- TRAF6 (TNF receptor associated factor 6)

Genes annotated directly: involved in, IBA; IEA (7):
- A0A5F7ZLK6
- CD14 (CD14 molecule)
- LY96 (lymphocyte antigen 96)
- MYD88 (MYD88 innate immune signal transduction adaptor)
- TIRAP (TIR domain containing adaptor protein)
- TLR4 (toll like receptor 4)
- TRIL (TLR4 interactor with leucine rich repeats)

Further genes annotated to more specific terms (2):
- PRKCE (protein kinase C epsilon)
- RAB11FIP2 (RAB11 family interacting protein 2)
